Disease: endometriosis
Species: Drosophila melanogaster
Database: Alliance of Genome Resources disease annotations
Description: A female reproductive system disease characterized by the growth of endometrial tissue outside the uterine body.
Identifier: DOID:289
Synonyms: ENDO1; endometrioma; endometriomas; endometrioses
Parent terms: is a female reproductive system disease
Child terms with annotated genes: endosalpingiosis (1); endometrial cancer (123)
Evidence codes: IEA electronic annotation

Associated genes (53):
- arm (armadillo): marker via orthology, IEA based on CTNNB1 (Hsa)
- btl (breathless): marker via orthology, IEA based on FGFR2 (Hsa)
- cact (cactus): marker via orthology, IEA based on Nfkbia (Rno)
- CG31704 (uncharacterized protein): marker via orthology, IEA based on SPINK1 (Hsa)
- CG32536 (uncharacterized protein): marker via orthology, IEA based on EBAG9 (Hsa)
- CG33177 (uncharacterized protein): marker via orthology, IEA based on PTGES (Hsa)
- CG33178 (uncharacterized protein): marker via orthology, IEA based on PTGES (Hsa)
- CG43366 (uncharacterized protein): implicated via orthology, IEA based on SERPINF1 (Hsa)
- Cyp312a1 (Cytochrome P450 312a1): marker via orthology, IEA based on CYP19A1 (Hsa) | implicated via orthology, IEA based on Cyp19a1 (Rno)
- Cyp4ad1 (Cytochrome P450 4ad1): marker via orthology, IEA based on CYP19A1 (Hsa) | implicated via orthology, IEA based on Cyp19a1 (Rno)
- Cyp4d1 (Cytochrome P450 4d1): implicated via orthology, IEA based on Cyp19a1 (Rno)
- Cyp4d2 (Cytochrome P450 4d2): implicated via orthology, IEA based on Cyp19a1 (Rno)
- Cyp4g1 (Cytochrome P450 4g1): implicated via orthology, IEA based on Cyp19a1 (Rno)
- Cyp4p1 (Cytochrome P450 4p1): implicated via orthology, IEA based on Cyp19a1 (Rno)
- Det (Deterin): implicated via orthology, IEA based on Birc5 (Rno)
- E(z) (Enhancer of zeste): implicated via orthology, IEA based on Ezh2 (Rno)
- eg (eagle): implicated via orthology, IEA based on ESR1 (Hsa)
- Fak (Focal adhesion kinase): marker via orthology, IEA based on PTK2 (Hsa)
- FoxP (Forkhead box P): marker via orthology, IEA based on FOXP3 (Hsa)
- HDAC1 (Histone deacetylase 1): marker via orthology, IEA based on Hdac2 (Rno)
- HDAC3 (Histone deacetylase 3): implicated via orthology, IEA based on Hdac3 (Mmu)
- htl (heartless): marker via orthology, IEA based on FGFR2 (Hsa)
- lz (lozenge): marker via orthology, IEA based on Runx1 (Rno)
- Mgstl (Microsomal glutathione S-transferase-like): marker via orthology, IEA based on PTGES (Hsa)
- nec (necrotic): marker via orthology, IEA based on Serpinf1 (Rno)
- polo (polo): marker via orthology, IEA based on PLK1 (Hsa)
- Pvr (PDGF- and VEGF-receptor related): marker via orthology, IEA based on Kdr (Rno)
- Ras85D (Ras oncogene at 85D): implicated via orthology, IEA based on Kras (Mmu)
- run (runt): marker via orthology, IEA based on Runx1 (Rno)
- RunxA (Runt related A): marker via orthology, IEA based on Runx1 (Rno)
- RunxB (Runt related B): marker via orthology, IEA based on Runx1 (Rno)
- Snmp1 (Sensory neuron membrane protein 1): marker via orthology, IEA based on CD36 (Hsa)
- Snmp2 (Sensory neuron membrane protein 2): marker via orthology, IEA based on CD36 (Hsa)
- Spn27A (Serpin 27A): marker via orthology, IEA based on Serpinf1 (Rno)
- Spn28B (Serpin 28B): marker via orthology, IEA based on Serpinf1 (Rno)
- Spn28Da (Serpin 28Da): marker via orthology, IEA based on Serpinf1 (Rno)
- Spn28F (Serpin 28F): marker via orthology, IEA based on Serpinf1 (Rno)
- Spn31A (Serpin 31A): marker via orthology, IEA based on Serpinf1 (Rno)
- Spn38F (Serpin 38F): marker via orthology, IEA based on Serpinf1 (Rno)
- Spn42Dc (Serpin 42Dc): marker via orthology, IEA based on Serpinf1 (Rno)
- Spn42Dd (Serpin 42Dd): marker via orthology, IEA based on Serpinf1 (Rno)
- Spn43Aa (Serpin 43Aa): marker via orthology, IEA based on Serpinf1 (Rno)
- Spn47C (Serpin 47C): marker via orthology, IEA based on Serpinf1 (Rno)
- Spn53F (Serpin 53F): marker via orthology, IEA based on Serpinf1 (Rno)
- Spn55B (Serpin 55B): marker via orthology, IEA based on Serpinf1 (Rno)
- Spn85F (Serpin 85F): implicated via orthology, IEA based on SERPINF1 (Hsa)
- Spn88Ea (Serpin 88Ea): marker via orthology, IEA based on Serpinf1 (Rno)
- Spn88Eb (Serpin 88Eb): marker via orthology, IEA based on Serpinf1 (Rno)
- spo (spook): marker via orthology, IEA based on CYP1A1 (Hsa)
- spok (spookier): marker via orthology, IEA based on CYP1A1 (Hsa)
- sr (stripe): marker via orthology, IEA based on Egr1 (Rno)
- Src42A (Src oncogene at 42A): marker via orthology, IEA based on Lyn (Rno)
- Vav (Vav guanine nucleotide exchange factor): marker via orthology, IEA based on Vav1 (Rno)

Further genes annotated to more specific terms (102):
tefu, Mlh1, Pten, dpp, Egfr, mre11, drk, Hasp, spel1, Pi3K92E, Idgf5, Axn, bnl, Apc, osa, Akt, Np, Timp, stg, dap, dpa, Daxx, Idgf1, Lkb1, Apc2,
vtd, Cdk2, HtrA2, TSG101, Ugt35C1, Idgf4, Jra, foxo, Msh6, Cht9, Ccm3, RnrS, 14-3-3zeta, Pgm1, Tsp96F, Idgf2, mei-41, ATP7, Ugt49B2, Nos, Tes, scro, C901, Octbeta2R, CG4467,
Raf, Rrp1, syd, Sb, shf, rl, CG4849, Dad, PolE1, Cht10, Actbeta, Smr, Bsg, Tsp66E, sgg, Smox, Ugt302K1, Pkc53E, Eno, fw, CG8197, Cht7, MCPH1, N, CAH7,
St1, tai, Wnt2, aurA, Sf3b1, Wnt5, gskt, Octbeta3R, CycE, Idgf3, CAH9, PolD1, Octbeta1R, Pi3K21B, twe, CG41520, Idgf6, CG5849, hop, p53, inaC, lok, CG31343, St3, CycB,
SPARC, Med
